Organism: Homo sapiens
Source: Rat Genome Database disease ontology annotations
Evidence codes: IAGP association of genotype and phenotype; ISS sequence or structural similarity

Genes annotated directly (1):
- LIPA (lipase A, lysosomal acid type): IAGP from ClinVar; IAGP from OMIM; IAGP from ClinVar PMID:10562460; 17 more

Disease: Wolman disease
A lysosomal acid lipase deficiency characterized by infantile onset of rapidly progressive accumulation of cholesteryl esters and triglycerides throughout the body, resulting in hepatosplenomegaly, severe malnutrition, jaundice, vomiting, diarrhea, steatorrhea. Death usually occurs within the first year of life.
Identifier: DOID:14497
Synonyms: acid cholesteryl ester hydrolase deficiency, Wolman type; acid esterase deficiency; acid lipase deficiency; acute infantile lysosomal acid lipase deficiency; complete cholesterol ester hydrolase deficiency; complete lysosomal acid lipase deficiency
Parent terms: is a lysosomal acid lipase deficiency; is a Infant, Newborn, Diseases
Child terms with annotated genes: Wolman Disease with Hypolipoproteinemia and Acanthocytosis (1)
